Psoriasis
Homo sapiens, Harmonizome dataset HuGE Navigator Gene-Phenotype Associations

A skin abnormality characterized by redness and irritation, with thick, red skin that displays flaky, silver-white patches (scales). (Human Phenotype Ontology, HP_0003765)

Set type: phenotype
Association: gene-phenotype associations by automated GWAS curation
Measurement: genetic association by text-mining

Genes (238):
MIF, SUMO4, LEP, COG6, TAP1, TNFSF15, PRDX5, RFC1, KIR2DS1, IL19, TRAF3IP2, NOS2, KIR3DS1, IL4, HLA-DQA1, HLA-DMA, TNFAIP3, ABCG2, RXRA, APOE, HLA-A, CDSN, RPTOR, RUNX3, IL17F,
CD300LF, FUT2, SDR16C5, CD226, IL1A, VEGFA, FOXP3, NHERF1, KIR2DL2, ABCC1, LILRA3, PSORS9, ACE, PSORS6, NOD2, PPARG, IL2RB, STAT3, CTLA4, IL1R1, MICA, GSTM1, ANXA6, IL12B, KIR2DL5A,
GSTP1, IL22RA2, KIR3DL1, REL, CSMD1, KLRC2, HLA-E, PSMA6, ATIC, IL2, NOS3, CARD8, IL17RD, IL13, IL20RB, S100A7, TNF, CRP, KIR2DL4, HAX1, ZNF148, ZC3H12C, RNF5, FCGR3A, BSG,
RUNX1, KIR2DL1, PSORS4, CYSLTR2, LRRC32, GSTT1, HLA-DRA, ERAP1, HLA-DRB3, CD14, CHRNA6, HLA-DPB1, SMARCA4, ITLN1, IL23A, NAT9, PON1, CCL21, HLA-G, SLC22A4, BANK1, MICB, TGFB1, FLG, HTR2A,
MMP2, TSBP1, HMOX1, CADM2, KIF5A, IFIH1, NLRP3, HLA-DMB, HLA-DQB1, VDR, CYP1A1, IL2RA, LNPEP, TAGAP, IL22, EDN1, TYMS, CARD14, CARM1, TYK2, TRAF1, NQO1, JAK2, NOTCH4, CXCL8,
FRA1H, MDM2, KIR2DS2, TSC1, IL6, GJB2, RIGI, IL20, AFF3, PSMB9, SLC22A5, CCHCR1, SOD2, SERPINB8, HLA-B, ZNF816, NAT2, ELOVL1, ADAM33, RXRB, KIR2DS4, SLC12A8, IFNLR1, HLA-C, IFNG,
CD40, RAD50, DEFB1, REL-DT, HLA-DRB4, CADM4, TNFRSF9, LCE3C, IL10, RNF114, MTHFR, IL20RA, CCL2, FCGR2A, FPGS, IL12RB1, CHRNB3, IL36RN, CX3CR1, IL4R, CDKAL1, IL6R, GPX1, JAM2, ATG16L1,
NFKBIA, NR3C1, KIR2DL5B, PTTG1, MBL2, CSTA, FBXL19, DEFB4A, POU5F1, IRF1, IL15, IRF5, IL12RB2, LCE3D, LTA, TP53, KIR2DS3, MOK, GGH, HCG9, HLA-DRB1, YDJC, CADM3, IFNL1, IL12A,
PSORS5, CSNK1D, PPARA, IL21, CX3CL1, KIR3DL3, SOCS1, KIR3DP1, KIR2DL3, MGST2, SLC6A4, S100A2, PSORS1C1, PSMB8, ZNF750, UCP2, PRKCQ, NOTCH2, TAP2, TNIP1, ZMIZ1, CCR4, ELMO1, STAT4, PSORS10,
IL1RN, IL23R, NFKB1, NCOA5, CCL4L2, KIR2DP1, KIR2DS5, PTPN22, IL24, IL1B, KIR3DL2, LCE3B, MC1R
